GO0051156 glucose 6 phosphate metabolic process
Homo sapiens, miEAA, miRWalk GO mature

microRNAs (23):
- hsa-miR-346
- hsa-miR-23a-3p
- hsa-miR-1-3p
- hsa-miR-122-5p
- hsa-miR-296-3p
- hsa-miR-193b-3p
- hsa-miR-331-3p
- hsa-miR-17-5p
- hsa-miR-20a-3p
- hsa-miR-26b-5p
- hsa-miR-149-5p
- hsa-miR-335-5p
- hsa-miR-128-3p
- hsa-miR-92b-5p
- hsa-let-7b-5p
- hsa-miR-652-3p
- hsa-miR-1296-5p
- hsa-miR-760
- hsa-miR-1229-3p
- hsa-miR-92b-3p
- hsa-miR-1180-3p
- hsa-miR-671-5p
- hsa-miR-34a-5p
